# mammary gland specification (GO:0060594)

Organism: Mus musculus
Source: miEAA, GO Annotations indirect mature

microRNAs (18):
mmu-miR-1264-3p, mmu-miR-128-3p, mmu-miR-17-5p, mmu-miR-185-5p, mmu-miR-1943-5p, mmu-miR-1a-3p, mmu-miR-206-3p, mmu-miR-20a-5p, mmu-miR-216b-5p, mmu-miR-31-5p, mmu-miR-342-3p, mmu-miR-3473a, mmu-miR-377-3p, mmu-miR-3963, mmu-miR-568, mmu-miR-687, mmu-miR-694, mmu-miR-882
